# synaptic vesicle membrane

Organism: Sus scrofa
Source: Gene Ontology annotations
Aspect: cellular component
Evidence codes: IBA biological aspect of ancestor; IEA electronic annotation; ISS sequence or structural similarity

The lipid bilayer surrounding a synaptic vesicle.

Genes annotated directly (4):
- ATP2B1 (ATPase plasma membrane Ca2+ transporting 1): located in, IEA; ISS
- RAB3A (RAB3A, member RAS oncogene family): is active in, IBA; IEA
- SLC17A5 (solute carrier family 17 member 5): is active in, IEA | located in, IEA
- SYT12 (synaptotagmin 12): is active in, IEA | located in, IEA

Genes annotated directly: located in, IEA (25):
- AMPH (amphiphysin)
- ATP6AP2 (ATPase H+ transporting accessory protein 2)
- ATP6V0A1 (ATPase H+ transporting V0 subunit a1)
- ATP6V0C (ATPase H+ transporting V0 subunit c)
- ATP6V1B2 (ATPase H+ transporting V1 subunit B2)
- ATP6V1C1 (ATPase H+ transporting V1 subunit C1)
- ATP6V1F (ATPase H+ transporting V1 subunit F)
- BCL2L1 (BCL2 like 1)
- FGD4 (FYVE, RhoGEF and PH domain containing 4)
- ICA1 (islet cell autoantigen 1)
- LAMP5 (lysosomal associated membrane protein family member 5)
- LRRK2 (leucine rich repeat kinase 2)
- PTPRF (protein tyrosine phosphatase receptor type F)
- RPH3A (rabphilin 3A)
- SCAMP1 (secretory carrier membrane protein 1)
- SCAMP5 (secretory carrier membrane protein 5)
- SLC18A3 (solute carrier family 18 member A3)
- SLC35F1 (solute carrier family 35 member F1)
- SLC35G2 (solute carrier family 35 member G2)
- SLC9B2 (solute carrier family 9 member B2)
- SNAPIN (SNAP associated protein)
- STX1A (syntaxin 1A)
- SVOP (SV2 related protein)
- SYN3 (synapsin III)
- SYT7 (synaptotagmin 7)

Genes annotated directly: is active in, IBA | located in, IEA (20):
- SYT5 (synaptotagmin 5)
- SEMA4C (semaphorin 4C)
- DTNBP1 (dystrobrevin binding protein 1)
- SLC18B1 (solute carrier family 18 member B1)
- SLC18A2 (solute carrier family 18 member A2)
- OTOF (otoferlin)
- SYT1 (synaptotagmin 1)
- TMEM163 (transmembrane protein 163)
- ATP6V1G2 (ATPase H+ transporting V1 subunit G2)
- SYN2 (synapsin II)
- SYP (synaptophysin)
- SLC17A7 (solute carrier family 17 member 7)
- SV2C (synaptic vesicle glycoprotein 2C)
- SLC18A1 (solute carrier family 18 member A1)
- SV2B (synaptic vesicle glycoprotein 2B)
- SV2A (synaptic vesicle glycoprotein 2A)
- SLC17A8 (solute carrier family 17 member 8)
- SLC17A6 (solute carrier family 17 member 6)
- SYT2 (synaptotagmin 2)
- MCTP1 (multiple C2 and transmembrane domain containing 1)

Genes annotated directly: is active in, IBA (16):
SYT8, MCTP2, ATP6V1G3, SYPL1, SLC32A1, UNC13C, UNC13A, SYNDIG1, STX12, SYT13, RAB5A, BORCS5, SNCA, CLTA, PHAF1, ATP6V1G1

Genes annotated directly: is active in, IEA (11):
CPLX3, GPR151, PHF24, SLC35D3, ANP32E, ARPC2, SYT9, CLCN3, DLG2, RAB26, TAFA4

Further genes annotated to more specific terms (3):
ATM DOC2A BTBD8

Identifier: GO:0030672
Parent terms: is a exocytic vesicle membrane; part of synaptic vesicle
Child terms with annotated genes: extrinsic component of synaptic vesicle membrane (4)
